Organism: Homo sapiens
Source: ChEA3 tissue library, breast
Content: genes co-expressed with the factor in samples of this tissue

Co-expressed genes (300):
GSX2, OR7E66P, OR8A3P, CTC-479C5.6, RP11-408E5.6, RP11-679I18.4, RP11-3L10.3, AC018717.2, RP11-137P24.5, CFAP144P2, RP11-419L9.1, RP11-97O12.3, OR4C1P, ATP6V0E1P2, FAM25EP, RP11-405F3.2, OR8A2P, FBLL1, RP11-173E2.1, RPSAP57, MBD3L4, HNRNPA1P20, KHDC1P1, MTND4LP24, IHH,
XTBD1P2, ZNF861P, TAAR6, HDGFL1, OR10C1, OR10AD1, A3GALT2, RP11-49K24.5, MTCO1P35, LYZL1, HNRNPA1P35, OR6D1P, OR5AU1, CEACAMP6, MLNR, FAM90A11, HES3, HNRNPA1P2, OR5P3, RP11-710E1.1, PROP1, PRAMEF8, PITX2, GSTA10P, RPS3P7,
FAM181A, AC023908.1, RBAK-RBAKDN, OR7E104P, RP11-18B16.1, SLC25A45, UGT1A2P, MAGEB18, LONRF2P2, GDF6, PNMA6A, UCN3, CRTC2, RP4-631H13.5, SHISA6, RP11-941H19.1, OR10R3P, MBD3L3, GPX5, PSMC1P4, SLC32A1, INO80B, RPL5P7, PRSS3P3, ZIC3,
ZNHIT1P1, RP1-292L20.2, OR4C49P, XXBAC-B33L19.15, AE000658.25, NUTF2P8, ADAM20P3, HNRNPA3P7, RP11-790I12.6, OR1N2, OR7E83P, OR6C1, RP11-107G24.3, AC007394.3, CH17-184J24.1, KIF5A, RP3-465N24.5, CDK7P1, RP11-812D23.1, SMPD4P2, TRBV12-3, IQCC, OR56A3, CRIPTOP5, VDR,
OR2L5, RP11-693J15.3, RPL12P10, RP11-64K12.1, OR6E1P, HNRNPA1P4, U40455.1, DUS2, HNRNPA1P51, RP11-53I6.1, MRGPRE, RP11-22C11.1, SYNDIG1, HHATL, NACAP7, OR5M2P, RP11-851M3.1, LIN9, TRIM62, RP11-10G12.2, SPATA31A1, OR7E41P, KRT8P43, RP11-5A11.1, RP11-565J7.1,
RP11-19N8.2, GUSBP4, NXF3, OR4A1P, SLC6A13, RP11-500M8.6, RP11-158I3.1, OR8B9P, SPCS2P3, MTND1P28, LRFN2, MIA-RAB4B, CYP11B1, PRAMEF6, OR52M1, GIT2, PRAMEF22, RBM22P6, IFNA7, MYH7B, IGKV1OR-2, CRNN, CTD-2224J9.8, RP11-568J23.1, TGIF2P1,
CTRB1, ATP2A3, HNRNPLP1, AC011406.2, RP11-411B10.8, FKBP4P6, FAM32BP, C6orf47, GNB3, AP000361.2, MTND2P14, CTB-88F18.2, RPRML, GAPDHP26, SYNDIG1L, RP11-288K12.1, RP11-163O19.8, DNM1P31, TPO, AC006483.5, MSANTD2P1, GPR31, RPSAP2, SSTR3, RPSAP14,
CACNG7, C8G, RP5-994D16.12, TLR12P, SNX6P1, TMEM222, CACNG2, HOXA2, RP11-388K12.3, PPP1R14D, PRAMEF18, ADORA3, BNIP3P39, MUS81, TMEM178A, ST8SIA3, AC004159.1, USP17L13, U82695.5, SPEG, SPATA31A3, TUBBP1, RP11-89K11.1, SUMO2P14, THAP12P9,
RNASE9, SNAP91, ATXN7L3, TUBB8P4, AP000357.4, TEKT2, B3GAT2, EID2B, NOXRED1, FAM90A26, ZNF589, OR8A1, GZMH, GGTLC2, SDR9C7, PRAMEF5, SPMIP3, IGKV1OR9-2, TRBV7-9, NPHS1, PSMD4P1, GLS2, ZXDA, SNAP23P1, HLA-H,
PPP1R17, FTLP1, OR7C1, HOXA9, ZNF750, IGKV3D-31, MTND4P5, SIAH1, GTPBP1, DCAF12L2, ARK2C, RP11-190C22.1, ACTR3BP3, SLC45A4, RPL9P25, MTND5P15, TSLIG2, ANAPC1P1, DNM1P30, TNRC18P3, RP11-140L24.3, UROD, RP11-403I13.4, VN1R96P, KRT32,
MESP2, CDIPT, RP11-163O19.11, GAREM2, PHEX, MAPK10, UBOX5, CH507-154B10.3, CTD-2102P23.1, AC098826.4, PPIAP33, ZIC4, STAR, CASQ2, NHERF4, RP11-22N12.2, TUBBP9, GALNT8, C1QTNF2, USP24P1, RPL23AP76, CH17-13I23.3, SMIM43, RPS15AP40, OR4K3,
NUS1P1, PPIAP3, RARB, TRBV26OR9-2, CYP11B2, AKR1C6P, RP11-536P16.5, RP11-69H7.2, KLHL10, PRAMEF27, ARL4AP2, FGF17, GRK5, SPAG11B, RP11-75A9.3, NR0B1, RP3-499B10.3, SCGB2B2, GUSBP12, RPL13AP23, ZXDB, RP11-346I3.2, GML, RP11-289K10.1, RP11-298C3.2

Transcription factor: BHLHA9 (basic helix-loop-helix family member a9)
